Organism: Dictyostelium discoideum
Source: Gene Ontology annotations
Aspect: cellular component
Evidence codes: IBA biological aspect of ancestor; IEA electronic annotation; ISS sequence or structural similarity

Genes annotated directly (4):
- gins1: part of, IEA; ISS; IBA
- gins3: part of, ISS; IBA
- gins2: part of, ISS; IBA
- gins4: part of, ISS; IBA

GO term: GINS complex
A heterotetrameric protein complex that associates with replication origins, where it is required for the initiation of DNA replication, and with replication forks.
Identifier: GO:0000811
Synonyms: Go, Ichi, Ni and San complex
Parent terms: is a DNA replication preinitiation complex; part of nuclear chromosome
